Disease: bronchiectasis 1
Species: Homo sapiens
Database: Alliance of Genome Resources disease annotations
Description: A bronchiectasis that has material basis in mutation in the gene encoding the beta subunit of the epithelial sodium channel on chromosome 16p12.
Identifier: DOID:0080526
Synonyms: BESC1; bronchiectasis with or without elevated sweat chloride 1
Parent terms: is a autosomal dominant disease; is a bronchiectasis
Evidence codes: IAGP association of genotype and phenotype

Associated genes (2):
- SCNN1B (sodium channel epithelial 1 subunit beta): implicated, IAGP
- CFTR (CF transmembrane conductance regulator): implicated, IAGP
